Term: cervical carcinoma cell
Species: Mus musculus
Database: TISSUES (Jensen lab), knowledge channel; confidence from 1 to 5
Description: A cancer cell of the uterine cervix (the neck of the uterus).
Identifier: BTO:0000180
Aspect: BrendaTissueOBO

Genes annotated directly (3):
- Cul1 (cullin 1): confidence 4, UniProtKB-RC
- Apbb1ip (amyloid beta precursor protein binding family B member 1 interacting protein): confidence 4, UniProtKB-RC
- Ikbkg (inhibitor of kappaB kinase gamma): confidence 4, UniProtKB-RC
